Organism: Drosophila melanogaster
Source: Gene Ontology annotations
Aspect: biological process
Evidence codes: IBA biological aspect of ancestor

Genes annotated directly (1):
- CG15602 (uncharacterized protein): involved in, IBA

GO term: mitotic cytokinesis checkpoint signaling
A signaling process that contributes to a mitotic cell cycle checkpoint that detects a defect in cytokinesis and prevents further rounds of nuclear division until cytokinesis is completed.
Identifier: GO:0044878
Synonyms: mitotic cytokinesis checkpoint; signal transduction involved in mitotic cytokinesis checkpoint; signaling pathway involved in mitotic cytokinesis checkpoint; signalling cascade involved in mitotic cytokinesis checkpoint
Parent terms: is a mitotic cell cycle checkpoint signaling; is a negative regulation of G2/M transition of mitotic cell cycle
